# negative regulation of amyloid-beta formation

Organism: Homo sapiens
Source: Harmonizome dataset GO Biological Process Annotations 2023
Set type: biological process
Association: gene-biological process associations from curated gene annotations
Measurement: association by literature curation

Any process that stops, prevents or reduces the frequency, rate or extent of beta-amyloid formation. (Gene Ontology, GO_1902430)

Genes (17):
- ABCA7 (ATP binding cassette subfamily A member 7)
- SORL1 (sortilin related receptor 1)
- APEX1 (apurinic/apyrimidinic endodeoxyribonuclease 1)
- NTRK2 (neurotrophic receptor tyrosine kinase 2)
- CHRNA7 (cholinergic receptor nicotinic alpha 7 subunit)
- PIN1 (peptidylprolyl cis/trans isomerase, NIMA-interacting 1)
- RTN3 (reticulon 3)
- IGF1 (insulin like growth factor 1)
- PRNP (prion protein (Kanno blood group))
- BIN1 (bridging integrator 1)
- RTN4 (reticulon 4)
- RTN1 (reticulon 1)
- GGA3 (golgi associated, gamma adaptin ear containing, ARF binding protein 3)
- CLU (clusterin)
- APOE (apolipoprotein E)
- ROCK1 (Rho associated coiled-coil containing protein kinase 1)
- RTN2 (reticulon 2)

Link: http://amigo.geneontology.org/amigo/term/GO_1902430
